GO0032411 positive regulation of transporter activity
Homo sapiens, miEAA, miRWalk GO mature

microRNAs (12):
- hsa-let-7d-5p
- hsa-miR-1227-3p
- hsa-miR-124-3p
- hsa-miR-128-3p
- hsa-miR-16-5p
- hsa-miR-17-5p
- hsa-miR-193a-3p
- hsa-miR-320a-3p
- hsa-miR-320b
- hsa-miR-335-5p
- hsa-miR-484
- hsa-miR-616-3p
